GO term: protein localization to kinetochore
Species: Drosophila melanogaster
Database: Gene Ontology annotations
Description: Any process in which a protein is transported to, or maintained at, the kinetochore.
Identifier: GO:0034501
Synonyms: protein localisation to kinetochore
Parent terms: is a protein localization to chromosome, centromeric region; is a protein localization to condensed chromosome
Child terms with annotated genes: chromosome passenger complex localization to kinetochore (1); protein localization to kinetochore involved in kinetochore assembly (1)
Aspect: biological process
Evidence codes: IBA biological aspect of ancestor; IMP mutant phenotype; TAS traceable author statement

Genes annotated directly (7):
- DCTN1-p150 (Dynactin 1, p150 subunit): involved in, IMP PMID:16105886
- rod (rough deal): involved in, IMP PMID:16105886
- Dhc64C (Dynein heavy chain 64C): involved in, IMP PMID:16105886
- sw (short wing): involved in, IMP PMID:16105886
- Zwilch (zwilch): involved in, IBA
- Lis-1 (Lissencephaly-1): involved in, IMP PMID:16105886
- Spindly (spindly): involved in, TAS PMID:19468067

Further genes annotated to more specific terms (1):
- CG9135 (uncharacterized protein)
